GPR50 (Homo sapiens): relations recorded in curated interaction databases

GPR50 interacts with ADGRG2 (BioGRID) [PMID 33961781]; ADGRG5 (IntAct/BioGRID) [PMID 28514442]; ALK (BioGRID) [PMID 33961781]; ARRB1 (BioGRID) [PMID 16778767]; ATP5F1B (BioGRID) [PMID 33961781]; C5AR1 (BioGRID) [PMID 33961781]; CCDC6 (BioGRID) [PMID 33961781]; CD1A (BioGRID) [PMID 33961781]; CHODL (BioGRID) [PMID 33961781]; CLEC2D (IntAct/BioGRID) [PMID 28514442, 33961781]; CLUAP1 (BioGRID) [PMID 29615496]; DISC1 (BIND) [PMID 14623284]; EVA1B (BioGRID) [PMID 33961781]; GAL3ST2 (BioGRID) [PMID 33961781]; GCGR (BioGRID) [PMID 33961781]; GNAI1 (IntAct/BioGRID) [PMID 16778767]; GPR12 (BioGRID) [PMID 33961781]; GPR21 (BioGRID) [PMID 33961781]; GRB14 (BIND) [PMID 14623284]; GRPR (IntAct/BioGRID) [PMID 28514442, 33961781]; H2BC21 (IntAct/BioGRID) [PMID 30021884]; HLA-C (IntAct/BioGRID) [PMID 26186194, 28514442]; HRAS (IntAct) [PMID 30194290]; HTR2C (IntAct/BioGRID) [PMID 28514442, 33961781]; IFNGR2 (BioGRID) [PMID 33961781].
GPR50 interacts with IFNLR1 (BioGRID) [PMID 33961781]; IFT27 (BioGRID) [PMID 33961781]; IPPK (IntAct/BioGRID) [PMID 28514442, 33961781]; KCNK3 (IntAct) [PMID 36012204]; KDF1 (BioGRID) [PMID 32239614]; KLRC1 (BioGRID) [PMID 33961781]; KLRC2 (BioGRID) [PMID 33961781]; KRAS (IntAct/BioGRID) [PMID 30194290]; LGALS9 (BioGRID) [PMID 31995728]; LPAR1 (IntAct/BioGRID) [PMID 28514442]; MAS1 (IntAct/BioGRID) [PMID 28514442, 33961781]; MLNR (BioGRID) [PMID 33961781]; MRFAP1L1 (BioGRID) [PMID 33961781]; MT1A (IntAct) [PMID 16778767]; MT2A (IntAct) [PMID 16778767]; MTNR1A (BioGRID/HPRD) [PMID 16778767]; MTNR1B (BioGRID/HPRD) [PMID 16778767]; NRAS (IntAct/BioGRID) [PMID 30194290]; NTSR1 (BioGRID) [PMID 33961781]; P2RY10 (BioGRID) [PMID 33961781]; PCDHA12 (BioGRID) [PMID 33961781]; PCDHA8 (BioGRID) [PMID 33961781]; PCM1 (BioGRID) [PMID 33961781]; PTH1R (BioGRID) [PMID 33961781]; RAMP2 (BioGRID) [PMID 33961781].
GPR50 interacts with RET (BioGRID) [PMID 33961781]; RUSF1 (BioGRID) [PMID 33961781]; SCAP (BioGRID) [PMID 33961781]; SDC2 (IntAct/BioGRID) [PMID 28514442]; SLC22A4 (BioGRID) [PMID 33961781]; TACR1 (IntAct/BioGRID) [PMID 28514442]; TMEM171 (IntAct/BioGRID) [PMID 26186194, 28514442, 33961781]; TMEM59 (BioGRID) [PMID 33961781]; TMEM9 (BioGRID) [PMID 33961781]; TNFRSF1A (IntAct/BioGRID) [PMID 28514442]; TOR2A (BioGRID) [PMID 33961781]; TTYH1 (BioGRID) [PMID 33961781]; TUBB4B (BioGRID) [PMID 33961781]; ZNF572 (IntAct/BioGRID) [PMID 25416956].